# saphenous vein

Organism: Mus musculus
Source: Alliance of Genome Resources curated wild-type expression
Aspect: anatomical structure

Genes expressed here (1):
- Dip2a (disco interacting protein 2 homolog A): (TS28, knock-in reporter) PMID:26605542

Identifier: EMAPA:37186
Parent terms: is a vein
